GO term: viral process
Species: Rattus norvegicus
Database: Gene Ontology annotations
Description: A multi-organism process in which a virus is a participant. The other participant is the host. Includes infection of a host cell, replication of the viral genome, and assembly of progeny virus particles. In some cases the viral genetic material may integrate into the host genome and only subsequently, under particular circumstances, 'complete' its life cycle.
Identifier: GO:0016032
Synonyms: virus process
Parent terms: is a biological_process
Child terms with annotated genes: viral latency (2); latent virus replication (2); release from viral latency (2); viral life cycle (118); virion assembly (27); viral genome packaging (3); virus maturation (1); viral release from host cell (21); viral genome replication (12); viral gene expression (24); viral translation (16); viral protein processing (2); viral transcription (5); membrane fusion involved in viral entry into host cell (2); viral budding (19); transport of virus (4); IRES-dependent viral translational initiation (12); viral translational frameshifting (1); viral translational termination-reinitiation (5)
Aspect: biological process
Evidence codes: IEA electronic annotation; ISO sequence orthology

Genes annotated directly (1):
- Tp53 (tumor protein p53): involved in, ISO

Genes annotated directly: involved in, IEA (10):
- LOC134484073 (uncharacterized LOC134484073)
- LOC134485158 (igE-binding protein-like)
- LOC134481922 (uncharacterized LOC134481922)
- LOC120097805 (uncharacterized LOC120097805)
- ENSRNOG00000069830
- LOC134484302 (uncharacterized LOC134484302)
- LOC134484954 (uncharacterized LOC134484954)
- LOC134483964 (uncharacterized LOC134483964)
- LOC134479297 (uncharacterized LOC134479297)
- Mapda (N6-Methyl-AMP deaminase)

Further genes annotated to more specific terms (140):
- Npc1 (NPC intracellular cholesterol transporter 1)
- Cav2 (caveolin 2)
- Eif3l (eukaryotic translation initiation factor 3, subunit L)
- Uvrag (UV radiation resistance associated)
- Hsp90ab1 (heat shock protein 90 alpha family class B member 1)
- Insr (insulin receptor)
- Clec4g (C-type lectin domain family 4, member G)
- Itgav (integrin subunit alpha V)
- Atg16l1 (autophagy related 16-like 1)
- Vps37c (VPS37C subunit of ESCRT-I)
- Vps4b (vacuolar protein sorting 4 homolog B)
- Dpp4 (dipeptidylpeptidase 4)
- Gpr15 (G protein-coupled receptor 15)
- Nectin1 (nectin cell adhesion molecule 1)
- Ccnt2 (cyclin T2)
- Csde1 (cold shock domain containing E1)
- Cldn9 (claudin 9)
- Gtf2b (general transcription factor IIB)
- Grm1 (glutamate metabotropic receptor 1)
- Cd300ld (Cd300 molecule-like family member D)
- Nectin3 (nectin cell adhesion molecule 3)
- Rnasek (ribonuclease K)
- Slamf1 (signaling lymphocytic activation molecule family member 1)
- Siva1 (SIVA1, apoptosis-inducing factor)
- Shfl (shiftless antiviral inhibitor of ribosomal frameshifting)
- Chmp4b (charged multivesicular body protein 4B)
- Chmp6 (charged multivesicular body protein 6)
- Tpcn1 (two pore segment channel 1)
- Ptbp1 (polypyrimidine tract binding protein 1)
- Kiaa0319l (KIAA0319 like)
- Bacc1 (BPTF associated chromatin complex component 1)
- Cr2 (complement C3d receptor 2)
- Chmp5 (charged multivesicular body protein 5)
- Axl (Axl receptor tyrosine kinase)
- Atg7 (autophagy related 7)
- Ddb1 (damage-specific DNA binding protein 1)
- Siglec1 (sialic acid binding Ig like lectin 1)
- Atg16l2 (autophagy related 16-like 2)
- Lrsam1 (leucine rich repeat and sterile alpha motif containing 1)
- Chmp2a (charged multivesicular body protein 2A)
- Mvb12a (multivesicular body subunit 12A)
- Vldlr (very low density lipoprotein receptor)
- Nectin4 (nectin cell adhesion molecule 4)
- Lrp4 (LDL receptor related protein 4)
- LOC102556477 (uncharacterized LOC102556477)
- Ssb (small RNA binding exonuclease protection factor La)
- Slc38a8 (solute carrier family 38, member 8)
- Pcbp1 (poly(rC) binding protein 1)
- Rab7a (RAB7A, member RAS oncogene family)
- Cd81 (Cd81 molecule)
- Kpna6 (karyopherin subunit alpha 6)
- Vapb (VAMP associated protein B and C)
- Furin (furin (paired basic amino acid cleaving enzyme))
- Spcs3 (signal peptidase complex subunit 3)
- Usf1 (upstream transcription factor 1)
- Kpna2l1 (karyopherin subunit alpha 2 like 1)
- Cldn1 (claudin 1)
- Avp (arginine vasopressin)
- Vcp (valosin-containing protein)
- Mon1b (MON1 vesicular trafficking associated B)
- Eif3g (eukaryotic translation initiation factor 3, subunit G)
- Vps37b (VPS37B subunit of ESCRT-I)
- Ube2m (ubiquitin-conjugating enzyme E2M)
- Slc7a1 (solute carrier family 7 member 1)
- Lrrc15 (leucine rich repeat containing 15)
- Eif3b (eukaryotic translation initiation factor 3, subunit B)
- Chmp1b (charged multivesicular body protein 1B)
- Ilf3 (interleukin enhancer binding factor 3)
- Jpt2 (Jupiter microtubule associated homolog 2)
- Vamp8 (vesicle-associated membrane protein 8)
- Slc3a2 (solute carrier family 3 member 2)
- Bsg (basigin)
- Jun (Jun proto-oncogene, AP-1 transcription factor subunit)
- Vps18 (VPS18 core subunit of CORVET and HOPS complexes)
- Itgb3 (integrin subunit beta 3)
- Pc (pyruvate carboxylase)
- Chmp4c (charged multivesicular body protein 4C)
- Smpd1 (sphingomyelin phosphodiesterase 1)
- Vps16 (VPS16 core subunit of CORVET and HOPS complexes)
- Ace2 (angiotensin converting enzyme 2)
- Hyal2 (hyaluronidase 2)
- Smarcb1 (SWI/SNF related BAF chromatin remodeling complex subunit B1)
- Phb1 (prohibitin 1)
- Myh10 (myosin heavy chain 10)
- Denr (density regulated reinitiation and release factor)
- Eif3f (eukaryotic translation initiation factor 3, subunit F)
- Clec4m (C-type lectin domain family 4 member M)
- Dag1 (dystroglycan 1)
- Eif3a (eukaryotic translation initiation factor 3, subunit A)
- Havcr1 (hepatitis A virus cellular receptor 1)
- Timd2 (T-cell immunoglobulin and mucin domain containing 2)
- Cd300lf (Cd300 molecule-like family member F)
- Clec5a (C-type lectin domain containing 5A)
- Drc2 (dynein regulatory complex subunit 2)
- Cldn6 (claudin 6)
- Cd55 (CD55 molecule (Cromer blood group))
- Xpr1 (xenotropic and polytropic retrovirus receptor 1)
- Plscr1 (phospholipid scramblase 1)
- Tpcn2 (two pore segment channel 2)
- Pdcd6ip (programmed cell death 6 interacting protein)
- Mcts1 (MCTS1, re-initiation and release factor)
- Eif2d (eukaryotic translation initiation factor 2D)
- Lrp1 (LDL receptor related protein 1)
- Pcsk5 (proprotein convertase subtilisin/kexin type 5)
- Gas6 (growth arrest specific 6)
- Pcbp2 (poly(rC) binding protein 2)
- Chmp1a (charged multivesicular body protein 1A)
- Vps4a (vacuolar protein sorting 4 homolog A)
- Myh9 (myosin, heavy chain 9)
- Chmp7 (charged multivesicular body protein 7)
- Chmp3 (charged multivesicular body protein 3)
- Eps15 (epidermal growth factor receptor pathway substrate 15)
- Ctsb (cathepsin B)
- Slc20a2 (solute carrier family 20 member 2)
- Dync1i1 (dynein cytoplasmic 1 intermediate chain 1)
- Eif3d (eukaryotic translation initiation factor 3, subunit D)
- Chmp2b (charged multivesicular body protein 2B)
- Spcs1 (signal peptidase complex subunit 1)
- Ctsl (cathepsin L)
- Grk2 (G protein-coupled receptor kinase 2)
- Hcfc1 (host cell factor C1)
- Cd4 (Cd4 molecule)
- Apoe (apolipoprotein E)
- Ssbl1 (small RNA binding exonuclease protection factor La like 1)
- Arl8b (ARF like GTPase 8B)
- Tsg101 (tumor susceptibility 101)
- Zfp639 (zinc finger protein 639)
- Havcr1l2 (hepatitis A virus cellular receptor 1 like 2)
- Ddx6 (DEAD-box helicase 6)
- Cav1 (caveolin 1)
- Cd209d (CD209d molecule)
- Tyro3 (TYRO3 protein tyrosine kinase)
- Pvr (PVR cell adhesion molecule)
- Atg5 (autophagy related 5)
- Bicd1 (BICD cargo adaptor 1)
- Havcr1l1 (hepatitis A virus cellular receptor 1 like 1)
- Kpna2 (karyopherin subunit alpha 2)
- Vapa (VAMP associated protein A)
- Eif2ak4 (eukaryotic translation initiation factor 2 alpha kinase 4)
- Dhx9 (DExH-box helicase 9)
